Organism: Mus musculus
Source: RegNetwork

Targets (1217):
4921524J17Rik, 9330159F19Rik, A530006G24Rik, Abat, Abcc4, Abcd2, Abi2, Abl1, Abl2, Acap2, Acp2, Actc1, Actn1, Actr1a, Acvr1, Acvr2a, Adam10, Adam11, Adam12, Adam19, Adam22, Adam9, Adamts3, Adamts6, Adamts9,
Adgra2, Adgra3, Adgrl3, Ado, Adra1d, Adra2a, Adra2b, Adrb1, Adrb2, Afap1l2, Aff4, Aggf1, Ago1, Agtr1a, Ahcyl1, Ahnak, Akap14, Alpk3, Amer1, Amotl1, Amotl2, Ankhd1, Ankra2, Ankrd17, Ankrd49,
Ankrd52, Ano5, Ap2a1, Ap3s1, Ap4b1, Ap4e1, Apba1, Apc, Arf4, Arfgef1, Arfip1, Arhgef3, Arhgef6, Arid1a, Arid3a, Arid4a, Arid4b, Arid5b, Ark2c, Arl4c, Arl6ip5, Arl6ip6, Arl8b, Asah1, Asap1,
Asb3, Ascc3, Atf1, Atg5, Atl2, Atp2a2, Atp2b1, Atp2b2, Atp6v0d1, Atp6v1c1, Atp8a1, Atp8b1, Atp8b2, Avl9, AW555464, Azin1, B3galnt2, B3gnt5, B4galt1, B4galt5, B4galt6, Bach1, Bach2, Bahd1, Baz1a,
Baz2b, BC021891, BC030336, BC031353, BC037034, Bcl11a, Bcl11b, Bcl2, Bcl2l11, Bcl2l13, Bcl6, Bcl7c, Bcor, Bdnf, Bdp1, Bean1, Becn1, Bend3, Bltp3a, Bnc1, Bnip3l, Braf, Brap, Brd1, Brd10,
Brdt, Brwd1, Brwd3, Bsn, Btaf1, Btbd10, C9orf72, Ca10, Cacna1d, Cadm2, Cadps, Calb2, Calcr, Calu, Camk2d, Camk2n1, Camk2n2, Camta1, Cand1, Capn5, Capn7, Capza1, Cars1, Cbfb, Cblb,
Cbx2, Ccdc117, Ccdc120, Ccdc122, Ccdc160, Ccdc178, Ccdc32, Ccdc43, Ccdc97, Ccne2, Ccnf, Ccnjl, Ccnk, Ccnl1, Ccnt2, Cdc37l1, Cdh20, Cdk19, Ceacam1, Cecr2, Celf1, Celf2, Celf3, Celf4, Celf5,
Celsr3, Cep170, Cep350, Cep41, Cfl2, Chd5, Chd7, Chd9, Chic1, Chka, Chl1, Chst1, Chst12, Chst2, Cib1, Cimap1b, Cldn19, Clec14a, Clock, Cmpk2, Cnot6, Cnot9, Cnr1, Cnst, Cntd1,
Cntn2, Cntn4, Cog2, Cog3, Col12a1, Col13a1, Col9a3, Colec10, Cops7b, Coq3, Cpeb2, Cpeb3, Cpne5, Cpne8, Cpsf6, Cracd, Cracdl, Crk, Crmp1, Cry2, Csk, Csmd1, Csmd3, Csnk1a1, Csnk1g1,
Csnk2a1, Ctdspl2, Cth, Cthrc1, Ctnnd2, Cul2, Cxcl17, Cyb5b, Cyb5r1, Cyp24a1, Cyria, Cysltr1, Dab1, Dag1, Dagla, Dalrd3, Dcaf11, Dcbld1, Dcp1a, Dcp2, Dcun1d3, Dcx, Ddah1, Ddit4, Ddx19b,
Ddx46, Defb42, Dennd10, Dennd2c, Dennd5b, Desi2, Det1, Dexi, Dgkz, Dhx40, Dio2, Dip2b, Dleu7, Dlg5, Dlgap1, Dlgap4, Dll4, Dmd, Dnaaf6, Dnajc13, Dnmt3a, Doc2a, Dock4, Dock7, Dok4,
Dolpp1, Dpy19l1, Dpysl2, Drd1, Dsc2, Dstyk, Dtna, E2f3, E2f7, Eaf1, Ebf3, Eda, Edc3, Edem3, Ednra, Ednrb, Eea1, Eed, Efna3, Efr3a, Egflam, Ehbp1, Eif1ad7, Eif2b2, Eif4a2,
Eif4e3, Eif5a2, Elavl2, Elavl3, Elavl4, Elfn2, Ell, Ell2, Elmod2, Elovl4, Elovl5, Eml1, Eml4, Enah, Eno2, Epb41, Epb41l3, Epb41l4b, Epc1, Epc2, Ephb2, Erc2, Erlin1, Errfi1, Esco1,
Esrrg, Etaa1, Eva1c, Exo5, Exoc6, Extl2, Eya2, Fa2h, Faf2, Fam110b, Fam131b, Fam13a, Fam13c, Fam199x, Fam43a, Fam91a1, Fap, Fastkd3, Fbxl20, Fbxo28, Fbxo32, Fbxo34, Fbxo42, Fbxo45, Fbxw2,
Fcho2, Fgd6, Fgf20, Fhip2a, Fhod3, Fign, Fkbp14, Fkbp3, Flvcr1, Flvcr2, Fnbp1, Fndc3a, Fndc3b, Fnip2, Fosl2, Foxa1, Foxb1, Foxd1, Foxg1, Foxn2, Foxo3, Foxp4, Frk, Frmd4a, Frmd6,
Frmpd1, Frmpd4, Fryl, Frzb, Fst, Fstl1, Fubp1, Fubp3, Fxr1, Fyn, Fzd2, Gabra5, Gabrb1, Gadd45gip1, Galnt1, Galnt2, Galnt3, Galnt7, Galr1, Garre1, Gas2, Gatm, Gclc, Gcnt2, Gda,
Gdnf, Gfpt2, Gigyf1, Gigyf2, Gja1, Gjc2, Glcci1, Glce, Gldc, Gli2, Gmeb1, Gmeb2, Gmnc, Gna13, Gnai1, Gnai2, Gnao1, Gnaq, Gnpda1, Golga1, Golga4, Golm2, Got2, Gpcpd1, Gphb5,
Gpr157, Gpr45, Gpr63, Gpt2, Gramd2a, Grb10, Grhl1, Grhl2, Gria2, Grk5, Grm3, Grm5, Gskip, Gtf2a1, Gtf2e2, Gtf2h1, Gxylt1, Gzf1, Haus4, Hbs1l, Hdac3, Hdac9, Hddc3, Hectd2, Hecw1,
Hic2, Hipk1, Hlf, Hlx, Hmgb3, Hnrnpa3, Hnrnpul2, Homer2, Hoxa1, Hoxa11, Hoxb4, Hoxb8, Hpse, Hspa5, Hsph1, Htr4, Htra1, Hycc1, Hycc2, Ide, Idh1, Ier5, Iffo2, Ifi213, Ifnar2,
Igf1r, Igf2r, Igsf1, Igsf3, Ikzf2, Il1a, Il2, Impact, Ino80d, Insig2, Insyn2a, Ip6k3, Ipmk, Irf4, Irs1, Irs4, Irx4, Itfg1, Itga8, Itga9, Itgb3, Itpk1, Itsn1, Ivns1abp, Jade2,
Jak1, Jakmip2, Jarid2, Jdp2, Josd1, Jph4, Kalrn, Kansl2, Katnbl1, Kcna4, Kcnc2, Kcnmb2, Kctd3, Kctd5, Kctd7, Kctd8, Kctd9, Kdm3a, Khnyn, Kif16b, Kif21b, Kif5b, Klf10, Klf12, Klf14,
Klf8, Klf9, Klhdc1, Klhl15, Klhl20, Klhl41, Kmt2a, Kmt2c, Kpna3, Kpna6, Kras, Kremen1, Lactb, Large1, Larp4, Lats2, Lclat1, Lcorl, Lepr, Lgi1, Lhx8, Lhx9, Lifr, Limch1, Lin28a,
Lin28b, Lin7c, Lmbr1l, Lnpk, Lonrf1, Lox, Lpar3, Lpgat1, Lrch2, Lrch3, Lrfn2, Lrrc17, Lrrc28, Lrrc36, Lrrc40, Lrrc58, Lrrc8d, Lrrfip2, Lrrk2, M1ap, Mab21l1, Macrod2, Mad2l1, Maf, Mafg,
Magi2, Magi3, Maml1, Man1a2, Man1b1, Map2, Map2k4, Map3k1, Map3k12, Map3k13, Map3k5, Mapk8, Mapre1, Marchf1, Marchf4, Marchf6, Marcks, Mark3, Mast4, Mat2a, Matr3, Mbnl1, Mbnl2, Mbnl3, Mboat1,
Mbtd1, Mbtps2, Mcf2l, Me1, Mecp2, Med12l, Meiob, Meis2, Meox2, Mettl3, Mex3b, Mex3c, Mfhas1, Mfsd11, Mfsd6, Mia2, Mical1, Mical2, Mier2, Mier3, Miga1, Miip, Mims2, Mitd1, Mkrn3,
Mlxip, Mmd, Mnt, Mobp, Mov10, Mpdz, Msi2, Mta1, Mtdh, Mtfr1, Mthfd1l, Mttp, Mybl2, Myh10, Myh11, Myl6, Myo5a, Myo9b, Mzt1, Naa38, Nacc2, Nadk, Nagpa, Nalf1, Nanos1,
Nap1l3, Nap1l5, Nav1, Nav3, Ncald, Ncam1, Ncam2, Nck2, Ncor2, Ncs1, Ndel1, Necap1, Nedd4, Nedd4l, Nefl, Negr1, Nell2, Neurod1, Neurod6, Nf1, Nfat5, Nfatc3, Nfia, Nfib, Nfyb,
Ngdn, Nhlh2, Nhsl3, Nid1, Nipal1, Nkain2, Nkx2-2, Nlgn1, Nol4l, Nop9, Notch1, Nova1, Npr3, Nr1d2, Nr2f2, Nr3c1, Nr3c2, Nr6a1, Nrbf2, Nrbp1, Nrep, Nrip1, Nrk, Nrp2, Nrxn3,
Nsd1, Nsg1, Nt5e, Ntng1, Nuak1, Nufip2, Nus1, Ocln, Odz3, Omg, Onecut2, Ophn1, Orc2, Osbpl8, Otor, Otud4, Oxtr, P2ry4, P4ha1, P4ha2, Pafah1b2, Pak5, Pakap, Pank3, Papola,
Pappa2, Parp16, Pawr, Pax3, Pbrm1, Pcdh10, Pcdh17, Pcdh19, Pcdh20, Pcdhb22, Pcgf5, Pcnx2, Pdcd10, Pdcd5, Pdcl, Pde7a, Pdgfrb, Pds5b, Pdss1, Peak1, Peli1, Peli2, Per2, Pfn2, Pgcka1,
Pggt1b, Pgm2, Pheta1, Phf13, Phf20, Phf6, Phip, Phtf2, Picalm, Piezo2, Piga, Pik3cd, Pik3r2, Pip4k2a, Pip4k2b, Pip5k1b, Pitpnc1, Pitpnm2, Pknox2, Plagl2, Plch1, Plcxd3, Plekhm3, Plekho2, Plgrkt,
Plppr4, Pls1, Plxna2, Plxnc1, Pnisr, Pnkd, Pnn, Polr3e, Polr3g, Pon2, Pou4f2, Ppa1, Ppargc1a, Ppargc1b, Ppfia2, Ppid, Ppp1r12a, Ppp1r14c, Ppp1r9a, Ppp2r1b, Ppp3ca, Ppp3cb, Ppp3r1, Ppp4r4, Pptc7,
Pramel13, Prdm1, Prickle1, Prkaa2, Prkra, Prlr, Proser1, Prrt2, Prrx1, Prtg, Prune2, Psd3, Psen2, Psmd7, Psme3, Ptbp2, Ptbp3, Ptgfr, Ptgfrn, Ptp4a1, Ptpn13, Ptpn2, Ptpn20, Ptpn21, Ptprd,
Ptprz1, Pum1, Pus10, Pxn, Qdpr, Qki, R3hdm1, Rab11a, Rab15, Rab23, Rab27b, Rab32, Rab38, Rab8a, Rabgap1l, Rabl6, Rad23b, Rai14, Ranbp10, Ranbp9, Rap1b, Rap2a, Rap2c, Rapgef2, Rarb,
Rarg, Rasa1, Rasa2, Rasal2, Rasd1, Rasgef1a, Rasgef1b, Rassf10, Rbfox1, Rbm15, Rbsn, Rc3h2, Reep1, Reep3, Rev1, Rev3l, Rfx2, Rfx6, Rfx7, Rgcc, Rgl2, Rgs2, Rgs8, Rhebl1, Rimbp2,
Rimklb, Rlf, Rlim, Rmnd5a, Rnd3, Rnf122, Rnf138, Rnf152, Rnf157, Rnf169, Rnf2, Rnf220, Rnf44, Rnf6, Rnmt, Robo2, Rock2, Rpgrip1l, Rpia, Rprd2, Rps6ka2, Rps6ka5, Rrad, Rras2, Rtn4r,
Rubcnl, Rundc3b, Runx1, Runx2, Rwdd4a, Sack1f, Sall4, Samd4, Samd8, Samtor, Sap30, Sapcd2, Satb2, Sbf1, Sbk1, Scamp1, Scara5, Scml2, Scn1a, Scn2a, Scn3a, Scn8a, Scn9a, Scyl3, Sdad1,
Sdr9c7, Sec11c, Sec14l2, Sec23a, Sec23b, Sec24a, Sec24d, Sec61a2, Sec62, Sel1l, Sel1l3, Selenoi, Sema3a, Sema6b, Sema6d, Septin7, Septin8, Serpine1, Setd3, Setd5, Setd7, Sgcb, Sgk3, Sh2b3, Sh3rf1,
Shoc2, Siah2, Sik3, Sirt1, Six1, Six4, Skida1, Skil, Skp2, Slain1, Slc10a7, Slc12a6, Slc1a2, Slc25a14, Slc30a4, Slc35a3, Slc35a5, Slc35d3, Slc35f1, Slc35f3, Slc35f4, Slc36a1, Slc38a2, Slc38a4, Slc38a7,
Slc39a10, Slc39a11, Slc41a2, Slc4a7, Slc5a11, Slc5a3, Slc6a15, Slc6a6, Slc6a9, Slc7a10, Slc7a11, Slc7a6, Slco5a1, Smad1, Smap1, Smarcd2, Smim14, Snai1, Snai2, Snx16, Snx18, Snx2, Snx27, Snx30, Snx33,
Sobp, Socs1, Socs3, Socs6, Son, Sorcs3, Sos1, Sox12, Sox9, Sp4, Spast, Spcs3, Spen, Spin4, Spock3, Spryd3, Sptssb, Spty2d1, Srgap3, Srsf10, Srsf7, Ssx2ip, St8sia4, Stac, Stag1,
Stag2, Stat3, Stc1, Stim2, Stk35, Stk39, Stox2, Strip1, Stx12, Stx2, Stxbp5, Stxbp6, Styx, Susd6, Sv2b, Swt1, Syn2, Syngr3, Sypl1, Sytl4, Tab3, Taok1, Tasp1, Tbc1d10b, Tbc1d15,
Tbc1d5, Tbl1xr1, Tbpl1, Tbx22, Tcf4, Tcf7, Tcfl5, Tcp11l1, Tcp11l2, Tdg, Tecrl, Tent2, Tent4b, Terb2, Tet1, Tex14, Tex261, Tgfbr1, Tia1, Timp2, Timp3, Tlcd4, Tll2, Tm9sf3, Tmcc1,
Tmed2, Tmeff1, Tmem121, Tmem161b, Tmem170, Tmem181a, Tmem33, Tmem62, Tmem87a, Tmod2, Tmod3, Tmub2, Tnfaip8l3, Tnik, Tnrc6a, Tnrc6b, Tnrc6c, Tomm5, Tor1b, Tox, Tpm4, Trim24, Trim33, Trim36, Trio,
Trip12, Trp53inp1, Trpc4, Trpm7, Trps1, Tsc22d2, Tshb, Tspan2, Tspan33, Ttbk1, Ttc14, Ttc39a, Ttll7, Ttn, Tuba1a, Tubgcp3, Tulp4, Tusc3, Tvp23b, Twf1, Txlnb, Ube2d2a, Ube2d3, Ube2i, Ube2j1,
Ube2o, Ube2ql1, Ube2r2, Ube2t, Ube2v2, Ube3c, Ubn1, Ubn2, Ugt8a, Unc5c, Unkl, Upf2, Urm1, Usp14, Usp15, Usp2, Usp45, Usp47, Usp48, Usp49, Usp8, Vamp3, Vapa, Vat1, Vat1l,
Vcp, Vim, Vip, Vkorc1l1, Vopp1, Vps26b, Vps33a, Vps35, Washc4, Wasl, Wbp1l, Wdr44, Wdr7, Wdr82, Wipf1, Wtip, Wwtr1, Xkr4, Xpo1, Xpr1, Yaf2, Ybx3, Yod1, Ypel2, Ypel5,
Ythdc1, Ythdf3, Ywhag, Ywhaz, Zbtb10, Zbtb18, Zbtb34, Zbtb39, Zbtb41, Zbtb44, Zbtb7a, Zcchc14, Zcchc2, Zcchc24, Zdhhc17, Zdhhc20, Zdhhc21, Zeb2, Zfc3h1, Zfhx3, Zfp143, Zfp148, Zfp275, Zfp280b, Zfp36l1,
Zfp36l2, Zfp420, Zfp507, Zfp518a, Zfp521, Zfp608, Zfp644, Zfp704, Zfp706, Zfp711, Zfp746, Zfx, Zfyve26, Zic2, Zic4, Znrf1, Zswim5

Regulator: mmu-miR-30d-5p
